cervical vertebral fusion
Mus musculus, Mouse Genome Informatics, Mammalian Phenotype annotations of single-gene genotypes

the union of one or more cervical vertebrae into a single structure

Identifier: MP:0004620
Synonyms: cervical vertebral ankylosis; fused cervical vertebrae
Parent terms: is a abnormal cervical vertebrae morphology; is a vertebral fusion
Child terms with annotated genes: fusion of atlas and odontoid process (10)

Genes whose perturbation gives this phenotype (38):
- Bmp4 (bone morphogenetic protein 4): Bmp4<tm2Blh>/Bmp4<+> PMID:16624858
- Cacna1s (calcium channel, voltage-dependent, L type, alpha 1S subunit): Cacna1s<mdg>/Cacna1s<mdg> PMID:14300095
- Chuk (conserved helix-loop-helix ubiquitous kinase): Chuk<tm1Mka>/Chuk<tm1Mka> PMID:10195896
- Deaf1 (DEAF1, transcription factor): Deaf1<tm1Sho>/Deaf1<tm1Sho> PMID:14966286
- Dhrs3 (dehydrogenase/reductase 3): Dhrs3<tm1Lex>/Dhrs3<tm1Lex> PMID:24005908
- Eya1 (EYA transcriptional coactivator and phosphatase 1): Eya1<tm1Rilm>/Eya1<tm1Rilm> PMID:10471511
- Fgfr2 (fibroblast growth factor receptor 2): Fgfr2<m1Sgg>/Fgfr2<m1Sgg> PMID:20503384
- Flnb (filamin, beta): Flnb<Gt(XD076)Byg>/Flnb<Gt(XD076)Byg> PMID:17606870; Flnb<tm1Vshn>/Flnb<tm1Vshn> PMID:17510210
- Gt(ROSA)26Sor (gene trap ROSA 26, Philippe Soriano): Gt(ROSA)26Sor<tm1.1(Phc2*,EGFP)Hko>/Gt(ROSA)26Sor<+> PMID:24091011
- Hoxd (homeobox D cluster): Hoxd<tm21(Hoxd11)Ddu>/Hoxd<tm21(Hoxd11)Ddu> PMID:11511348
- Hoxd1 (homeobox D1): Hoxd1<tm1Ddu>/Hoxd1<tm1Ddu> PMID:11511348
- Hs2st1 (heparan sulfate 2-O-sulfotransferase 1): Hs2st1<Gt(pGT1.8TM)ST125Nimr>/Hs2st1<Gt(pGT1.8TM)ST125Nimr> PMID:9637690
- Ift140 (intraflagellar transport 140): Ift140<cauli>/Ift140<cauli> PMID:24009529
- Kmt2a (lysine (K)-specific methyltransferase 2A): Kmt2a<tm1Vss>/Kmt2a<+> PMID:11536426
- Lmo4 (LIM domain only 4): Lmo4<tm2Sho>/Lmo4<tm2Sho> PMID:14966286
- Mbtd1 (mbt domain containing 1): Mbtd1<tm1Homy>/Mbtd1<tm1Homy> PMID:21252303
- Mesp2 (mesoderm posterior 2): Mesp2<tm1Ysa>/Mesp2<tm1Ysa> PMID:9242490
- Mirc1: Mirc1<tm1.2Tyj>/Mirc1<tm1.2Tyj> PMID:21892160
- Mllt3 (myeloid/lymphoid or mixed-lineage leukemia; translocated to, 3): Mllt3<tm1Thr>/Mllt3<tm1Thr> PMID:12242306
- Msgn1 (mesogenin 1): Msgn1<tm1Wb>/Msgn1<tm1Wb> PMID:11124811
- Myf5 (myogenic factor 5): Myf5<tm2(Pdgfa)Sor>/Myf5<tm2(Pdgfa)Sor> PMID:11060232; Myf5<tm3(cre)Sor>/Myf5<tm3(cre)Sor> PMID:11060232
- Ndc1 (NDC1 transmembrane nucleoporin): Ndc1<sks>/Ndc1<sks> PMID:3220432
- Pds5a (PDS5 cohesin associated factor A): Pds5a<Gt(RRM243)Byg>/Pds5a<Gt(RRM243)Byg> PMID:19412548
- Phc1 (polyhomeotic 1): Phc1<tm1Os>/Phc1<tm1Os> PMID:9367423
- Phc2 (polyhomeotic 2): Phc2<tm1Hko>/Phc2<tm1Hko> PMID:24091011; Phc2<tm2.1Hko>/Phc2<tm2.1Hko> PMID:24091011; Phc2<tm2.1Hko>/Phc2<+> PMID:24091011; 2 more
- Ppp5c (protein phosphatase 5, catalytic subunit): Ppp5c<tm1a(EUCOMM)Wtsi>/Ppp5c<tm1a(EUCOMM)Wtsi> PMID:24652767
- Psen1 (presenilin 1): Psen1<tm1Shn>/Psen1<tm1Shn> PMID:9160754
- Rara (retinoic acid receptor, alpha): Rara<tm1Ipc>/Rara<tm1Ipc> PMID:7607067
- Rpl38 (ribosomal protein L38): Rpl38<Rbt>/Rpl38<+> PMID:8995757
- Scmh1 (Scm polycomb group homolog 1): Scmh1<tm1Hko>/Scmh1<tm1Hko> PMID:17215307
- Sema3a (sema domain, immunoglobulin domain (Ig), short basic domain, secreted, (semaphorin) 3A): Sema3a<tm1Mcf>/Sema3a<tm1Mcf> PMID:8849723
- Shh (sonic hedgehog signaling molecule): Shh<Dsh>/Shh<+>
- Six1 (sine oculis-related homeobox 1): Six1<tm1Mair>/Six1<tm1Mair> PMID:12834866
- T (brachyury, T-box transcription factor T): T<c>/T<+> PMID:5906493
- Tbx6 (T-box 6): Tbx6<rv>/Tbx6<rv> PMID:4073528
- Tshz1 (teashirt zinc finger family member 1): Tshz1<tm1Core>/Tshz1<tm1Core> PMID:17586487; Tshz1<tm1Core>/Tshz1<+> PMID:17586487
- us (urogenital syndrome): us/us PMID:7906966
- Wbp11 (WW domain binding protein 11): Wbp11<em1Gcha>/Wbp11<+> PMID:33276377

Further genes annotated to more specific terms (7):
Hoxb3, Hoxd3, Hyal2, Pax1, Rai1, Rarb, Rarg
